Disease: anhidrosis
Species: Homo sapiens
Database: Rat Genome Database disease ontology annotations
Description: A hypohidrosis that is characterized by the inability to sweat and has symptom hyperthermia and dry skin.
Identifier: DOID:11156
Synonyms: absence of sweating; adiaphoresis
Parent terms: is a hypohidrosis
Child terms with annotated genes: isolated anhidrosis with normal sweat glands (1); congenital insensitivity to pain with anhidrosis (1); Retinal Dystrophy, Optic Nerve Edema, Splenomegaly, Anhidrosis, and Migraine Headache Syndrome (1)
Evidence codes: IAGP association of genotype and phenotype

Genes annotated directly (7):
- DSP (desmoplakin): IAGP from ClinVar PMID:25741868
- FZD6 (frizzled class receptor 6): IAGP from ClinVar PMID:25741868
- LIG3 (DNA ligase 3): IAGP from ClinVar PMID:25741868
- NTRK1 (neurotrophic receptor tyrosine kinase 1): IAGP from ClinVar PMID:10861667; IAGP from ClinVar PMID:10982191; IAGP from ClinVar PMID:25741868
- PSTPIP1 (proline-serine-threonine phosphatase interacting protein 1): IAGP from ClinVar PMID:28492532
- TGM1 (transglutaminase 1): IAGP from ClinVar PMID:25741868
- TSPEAR (thrombospondin type laminin G domain and EAR repeats): IAGP from ClinVar PMID:22678063

Further genes annotated to more specific terms (2):
- ALPK1 (alpha kinase 1)
- ITPR2 (inositol 1,4,5-trisphosphate receptor type 2)
